# Luscan-Lumish Syndrome

Organism: Homo sapiens
Source: Rat Genome Database disease ontology annotations
Evidence codes: IAGP association of genotype and phenotype

This disease is characterized by macrocephaly, intellectual disability, speech delay, low sociability, and behavioral problems.

Genes annotated directly (1):
- SETD2 (SET domain containing 2, histone lysine methyltransferase): IAGP from ClinVar; IAGP from OMIM; IAGP from ClinVar PMID:17576681; 10 more

Identifier: DOID:9008051
Synonyms: LLS; SETD2-RELATED NEURODEVELOPMENTAL DISORDER WITHOUT OR WITH MACROCEPHALY/OVERGROWTH
Parent terms: is a autism spectrum disorder; is a intellectual disability; is a syndrome; is a Macrocephaly; is a Language Development Disorders
